hsa-miR-1252-5p
Homo sapiens, DIANA-TarBase v9

Targets supported by HITS-CLIP (2):
CCDC6, BAZ2B
